Disease: Neonatal necrotizing enterocolitis
Species: Homo sapiens
Database: DisGeNET, all sources
UMLS: C1442826
Class: Disease or Syndrome

Score below 0.1, mostly text-mined (8):
EPO, TLR4, GM2A, GOT2, IL6, MFGE8, MIF, TNF
